TFCP2 (transcription factor CP2)
Homo sapiens, ChEA3 tissue library, skin

Content: genes co-expressed with the factor in samples of this tissue

Co-expressed genes (300):
CMAS, SMG7, PPTC7, TARDBP, PPP2R2A, HNRNPA3, CNOT6, H3-3A, PTPN12, LSM14A, C1GALT1P3, CLINT1, RP5-828K20.1, HNRNPD, RPRD1B, TUBGCP3, NUS1, AUTS2, HNRNPH3, NAP1L2, VANGL2, TSPAN13, GAR1, RAB6A, RALA,
TAF4, AK4, LBR, CMIP, XK, STAU1, EIF1AXP2, CLCN4, YTHDF1, UBP1, AC009961.5, GS1-164F24.1, STK24, CCNK, ARL6IP6, HNRNPA0, HNRNPA1, CDC50B, UBE4B, CD9, PTMA, ZBTB34, RAB10, OARD1, UBE2E2,
ZNF711, JADE3, MAL2, CHSY1, PRADC1P1, ARHGEF35, CLDND1, RAB14, GMCL1, DENR, AC131056.6, LPAR5, RTN3, DNAH8, YWHAZ, PPP1R14C, YTHDC1, RAD23B, LDLRAD3, THAP10, SRSF2, GCH1, GJC3, SLC35A2, XTBD1P1,
DLG5, P2RY1, KHDRBS1, R3HDM2, PAQR3, SMIM13, HNRNPK, SLC49A4, PPP4R3A, CTA-276O3.4, GRHL2, GRIP1, MRFAP1, SIAH1, KLF5, ADSS2, MRPL57P8, HESX1, RP4-700A9.1, RPIA, FCF1P10, ETV3, AKIRIN1, SRPK1, RP11-263I1.1,
CTD-2619J13.1, PRSS16, CCDC6, TFDP1, PPM1B, SAP130, CCNI, SRRM1, SPIN4, SERBP1, SERTAD4, RSL24D1, BPIFC, YTHDC2, LRRC1, CD2AP, KIF21A, ZBTB18, FZD6, MOB1B, IKZF5, COIL, TJP1, HNRNPA1P33, TMED2,
GPR27, PITPNB, PPP6C, PTMAP6, NPTN, YTHDF2, RAC1, OSBPL11, RP11-569G9.7, REEP1, LAPTM4A, GJA1, MRFAP1L1, PYROXD1, NPNT, SPIN1, PANK1, RPL7L1P8, PLAAT1, C1orf210, RP11-585K6.2, HIPK1, BCL11B, EML5, PROSER1,
PSMD5, SH3D19, AK2P2, RIOX2, PRRC1, ANKRD46, MAT2B, PPP3CB, PARG, CD1A, CS, TMPRSS11GP, GALNT1, SLC22A3, SORD, MED14, AC007568.1, PDCD4, TUSC1, GLE1, MKRN1, CCNJ, HNRNPR, IPMK, CCDC47,
TAB2, RTN1, PCYT1A, TPD52, RMI1, YWHAG, NPY1R, GOLPH3, LYPLA1, CSDE1, CD1E, RP4-816N1.8, OTX1, CLDN8, OTUD1, VBP1, ZFAND6, PHYHIPL, ISOC1, PHF10, MCMBP, DCAF17, NHLH2, CCL15-CCL14, NMU,
RPL32P28, MAP4K5, RAB1A, GABARAPL2, MMD, EMB, AP1AR, HEY2, GSK3B, UNC5CL, PLEKHF2, FAM135A, ATP1B1, AC109829.1, HMGN1P2, C11orf71, PI4K2B, MTND5P26, MTMR1, CA13, FGFR2, CDC37L1, DNAJB6, RAB3D, RERGL,
TFAP2C, PCDHB4, BCL11A, HEXIM1, MYO6, CTCF, TET3, NAP1L1, GLCCI1, SPOPL, JAG1, TUFT1, RAB7A, KLRA1P, ZC2HC1A, LRRC8B, GIPC2, RWDD4, VPS26A, SPMIP3, OBI1, MYB, AC002310.17, RBM8A, MBOAT2,
CTD-2611O12.6, NDUFA5, SMC1A, MPP7, OTUD7A, RPL22, HNRNPA2B1, SLC22A5, SEH1L, CDX4, TIFA, CLCN3, FUBP3, HOOK1, CLEC2A, PIP4K2C, KDM2B, SERPINB13, TCERG1, CCDC152, BTC, FNDC8, RAB28P5, CYYR1, PROM2,
KMT2E, CH507-9B2.9, TRA2A, PREPL, ATPAF1, GDPD2, AFTPH, SLC28A3, SLTM, ZRANB2, C21orf91, ATF1, BRWD3, TP63, YWHAE, MTATP6P26, EGLN1, PKIA, ENDOU, RP11-452N17.1, HMGB3P31, SCAF4, TOB2, EAF1, APOH
